Organism: Homo sapiens
Source: miEAA, miRWalk GO mature

microRNAs (1):
hsa-miR-335-5p

microRNA set: GO0016503 pheromone receptor activity
